# Notch signaling pathway involved in arterial endothelial cell fate commitment

Organism: Rattus norvegicus
Source: Gene Ontology annotations
Aspect: biological process
Evidence codes: ISO sequence orthology; ISS sequence or structural similarity

The series of molecular signals initiated by binding of an extracellular ligand to a Notch receptor on the surface of the target cell and contributing to the commitment of a cell to an arterial endothelial cell fate.

Genes annotated directly (1):
- Dll1 (delta like canonical Notch ligand 1): involved in, ISS; ISO

Identifier: GO:0060853
Synonyms: Notch signalling pathway involved in arterial endothelial cell fate commitment
Parent terms: is a Notch signaling pathway; part of arterial endothelial cell fate commitment
